Organism: Homo sapiens
Source: KEA3, PhosphoNetworks.rawKSI library
Content: substrates found on protein microarrays (PhosphoNetworks)

Substrates (101):
MAP4K5, KLHL25, VHL, TBX20, RAD23B, RBM17, ETS1, SMYD5, SMAD4, RUVBL1, GTF3C3, ADIPOR2, SSBP4, CBL, ZCCHC8, NUP35, NCAPH2, UBXN1, MAGEB6, MDM4, GPBP1L1, SLC4A1AP, NUP107, MLX, IRAK1,
ZMYM5, TCEAL6, MAPK12, CEP43, KHDC4, SMARCC2, LZTFL1, DDX39A, RUNX1T1, FOXN3, TRIM16, NIPBL, ZYX, TTF2, HDAC8, POLA2, MYRF, SET, ZSCAN20, HNRNPK, ZDHHC11, PSMA6, ABI2, ARHGAP20, OTUD7B,
C1orf94, ZNF646, MDFI, NRIP2, VAMP3, MXD1, RPA2, CRY1, RBPMS, NCBP2, MBNL3, TRIM52, ZNF28, NAP1L5, MAGEA9, POP7, RNASEH2C, PRKD2, MTA1, VDR, EIF4H, WWP1, TRIP10, FGR, CNOT6,
PHKG2, TERF2IP, FOXP4, CTTN, TSC22D3, HSFY1, NFYB, ZNF597, HIRIP3, HSPA2, PMS2P3, GATA3, NUP133, ETV7, CAMKK1, PINX1, PPP1R13L, NEUROD1, SUFU, PRDM10, NUDT3, CSRP3, ERF, NOL7, ZNF496,
E2F3

Kinase: LCK (LCK proto-oncogene, Src family tyrosine kinase)
